Relations of Homo sapiens TRAPPC14 in MSigDB transcription factor motif sets, through Pathway Commons

TRAPPC14 has its expression controlled by DBP; POU1F1.